Relations of Homo sapiens CNN2 in MSigDB transcription factor motif sets, through Pathway Commons

CNN2 has its expression controlled by EGR1; ETS2; ITGAL; SRF; STAT6.